stage, non-small cell lung cancer
Homo sapiens, DisGeNET, all sources

UMLS: C0280217
Class: Neoplastic Process

Score 0.1 to 0.3 (1):
- EGFR (epidermal growth factor receptor)

Score below 0.1, mostly text-mined (106):
- ERCC1 (ERCC excision repair 1, endonuclease non-catalytic subunit)
- TP53 (tumor protein p53)
- CD274 (CD274 molecule)
- ALK (ALK receptor tyrosine kinase)
- VEGFA (vascular endothelial growth factor A)
- CSF2 (colony stimulating factor 2)
- ERBB2 (erb-b2 receptor tyrosine kinase 2)
- KRAS (KRas proto-oncogene, GTPase)
- MALAT1 (metastasis associated lung adenocarcinoma transcript 1)
- CDKN2A (cyclin dependent kinase inhibitor 2A)
- CEACAM5 (CEA cell adhesion molecule 5)
- HIF1A (hypoxia inducible factor 1 subunit alpha)
- RRM1 (ribonucleotide reductase catalytic subunit M1)
- S100A1 (S100 calcium binding protein A1)
- S100B (S100 calcium binding protein B)
- VDR (vitamin D receptor)
- SMUG1 (single-strand-selective monofunctional uracil-DNA glycosylase 1)
- MIR150 (microRNA 150)
- MIR223 (microRNA 223)
- AGER (advanced glycosylation end-product specific receptor)
- AKT1 (AKT serine/threonine kinase 1)
- ALDH1A1 (aldehyde dehydrogenase 1 family member A1)
- FAS (Fas cell surface death receptor)
- FASLG (Fas ligand)
- CCND1 (cyclin D1)
- BCL2 (BCL2 apoptosis regulator)
- CD14 (CD14 molecule)
- CD33 (CD33 molecule)
- CDKN2B (cyclin dependent kinase inhibitor 2B)
- CDO1 (cysteine dioxygenase type 1)
- CHKA (choline kinase alpha)
- CHRNA3 (cholinergic receptor nicotinic alpha 3 subunit)
- ABCC2 (ATP binding cassette subfamily C member 2)
- COL4A3 (collagen type IV alpha 3 chain)
- MAP3K8 (mitogen-activated protein kinase kinase kinase 8)
- CUX1 (cut like homeobox 1)
- DRG2 (developmentally regulated GTP binding protein 2)
- ENO2 (enolase 2)
- EPHB6 (EPH receptor B6)
- ESR1 (estrogen receptor 1)
- FGFR1 (fibroblast growth factor receptor 1)
- FUT4 (fucosyltransferase 4)
- NIPSNAP2 (nipsnap homolog 2)
- GLDC (glycine decarboxylase)
- GTF2B (general transcription factor IIB)
- HOXA9 (homeobox A9)
- IL2 (interleukin 2)
- EIF3E (eukaryotic translation initiation factor 3 subunit E)
- ITGAM (integrin subunit alpha M)
- KRT19 (keratin 19)
- KRT81 (keratin 81)
- LEP (leptin)
- MDM2 (MDM2 proto-oncogene)
- MUC1 (mucin 1, cell surface associated)
- MYC (MYC proto-oncogene, bHLH transcription factor)
- NFATC1 (nuclear factor of activated T cells 1)
- NOS3 (nitric oxide synthase 3)
- PC (pyruvate carboxylase)
- PCNA (proliferating cell nuclear antigen)
- PITX2 (paired like homeodomain 2)
- MAPK3 (mitogen-activated protein kinase 3)
- PTGDR (prostaglandin D2 receptor)
- RET (ret proto-oncogene)
- ROS1 (ROS proto-oncogene 1, receptor tyrosine kinase)
- S100A2 (S100 calcium binding protein A2)
- S100A13 (S100 calcium binding protein A13)
- CXCL5 (C-X-C motif chemokine ligand 5)
- SSX2 (SSX family member 2)
- STAT3 (signal transducer and activator of transcription 3)
- TERT (telomerase reverse transcriptase)
- THBS2 (thrombospondin 2)
- NKX2-1 (NK2 homeobox 1)
- TLR3 (toll like receptor 3)
- VDAC1 (voltage dependent anion channel 1)
- VIM (vimentin)
- BTG2 (BTG anti-proliferation factor 2)
- CYTIP (cytohesin 1 interacting protein)
- TRIM28 (tripartite motif containing 28)
- RACK1 (receptor for activated C kinase 1)
- CRTAP (cartilage associated protein)
- LILRB1 (leukocyte immunoglobulin like receptor B1)
- USP22 (ubiquitin specific peptidase 22)
- INTS6 (integrator complex subunit 6)
- CMTM6 (CKLF like MARVEL transmembrane domain containing 6)
- AJAP1 (adherens junctions associated protein 1)
- GAS5 (growth arrest specific 5)
- CLPTM1L (CLPTM1 like)
- TCHP (trichoplein keratin filament binding)
- SLC5A10 (solute carrier family 5 member 10)
- DAB2IP (DAB2 interacting protein)
- MIRLET7C (microRNA let-7c)
- MIR141 (microRNA 141)
- MIR20A (microRNA 20a)
- MIR200C (microRNA 200c)
- MIR205 (microRNA 205)
- MIR221 (microRNA 221)
- MIR34B (microRNA 34b)
- MIR374A (microRNA 374a)
- PLF (Pulmonary function)
- MIR499A (microRNA 499a)
- SFTPA1 (surfactant protein A1)
- MIR574 (microRNA 574)
- SFTPA2 (surfactant protein A2)
- HOTTIP (HOXA distal transcript antisense RNA)
- MICA (MHC class I polypeptide-related sequence A)
- H3P10 (H3 histone pseudogene 10)
